mitochondrial membrane organization
Arabidopsis thaliana, Gene Ontology annotations

A process that is carried out at the cellular level which results in the assembly, arrangement of constituent parts, or disassembly of a mitochondrial membrane, either of the lipid bilayer surrounding a mitochondrion.

Identifier: GO:0007006
Synonyms: mitochondrial membrane organisation
Parent terms: is a mitochondrion organization; is a membrane organization
Child terms with annotated genes: inner mitochondrial membrane organization (20); outer mitochondrial membrane organization (8); protein insertion into mitochondrial membrane (13)
Aspect: biological process
Evidence codes: IMP mutant phenotype

Genes annotated directly (1):
- GCD1 (ribosomal protein L20): acts upstream of or within, IMP PMID:23085019

Further genes annotated to more specific terms (28):
AT1G18320, AT1G65080, AT2G19080, AT2G46455, AT3G07910, AT3G11070, AT3G25120, AT3G44370, AT3G49560, AT4G26670, AT4G39690, AT5G05520, AT5G24650, AT5G55510, ATOEP16-4, MEE67, OEP16-3, OXA1, OXA1L, PAP2, SYCO ARATH, TIM10, TIM13, TIM17-2, TOM20-1,
TOM20-2, TOM20-3, TOM20-4
